Solute carrier family 65 (SLC65)
Homo sapiens, HGNC gene groups

References: PMID:10783261.

Identifier: HGNC group 2214
Parent terms: subgroup of Solute carrier families (SLC)

Members (7):
NPC1 NPC1L1 PTCH1 PTCH2 PTCHD1 PTCHD3 PTCHD4
